# E2F3 (E2F transcription factor 3) (part 2 of 2)

Organism: Homo sapiens
Source: TFLink, small- and large-scale evidence

Targets, continued:
MTHFD2, MTHFR, MTHFSD, MTLN, MTMR11, MTMR2, MTMR4, MTMR9, MTNAP1, MTO1, MTOR, MTPAP, MTR, MTREX, MTRF1, MTRF1L, MTRFR, MTTP, MTX1, MTX2, MUC1, MVB12A, MVP, MXD1, MXD3,
MXD4, MYCBP, MYCBP2, MYCBPAP, MYCL, MYCN, MYD88, MYDGF, MYG1, MYH9, MYL12B, MYL5, MYL6B, MYLIP, MYNN, MYO15B, MYO1E, MYO5C, MYO7B, MYO9B, MYORG, MZT1, MZT2A, MZT2B, N4BP1,
NAA40, NAB2, NACA, NADK2, NAE1, NAGK, NAGPA, NAPEPLD, NAPG, NARF, NAT1, NAT14, NAV2, NAXD, NBEAL2, NBL1, NBPF3, NCAPD2, NCAPD3, NCAPG, NCAPG2, NCAPH, NCAPH2, NCBP1, NCBP2,
NCBP2AS2, NCDN, NCEH1, NCKAP1, NCKAP5L, NCLN, NCOA2, NCOA4, NCOA5, NCOR1, NCSTN, NDC1, NDC80, NDFIP2, NDUFA11, NDUFA13, NDUFA2, NDUFA9, NDUFAF1, NDUFAF3, NDUFAF4, NDUFB1, NDUFB10, NDUFB2, NDUFB5,
NDUFC2, NDUFC2-KCTD14, NDUFS2, NDUFS3, NDUFS4, NDUFS6, NDUFS7, NDUFS8, NDUFV1, NDUFV3, NEBL, NECAB3, NECAP1, NECTIN1, NEDD4L, NEIL1, NEIL2, NEIL3, NEK2, NEK4, NEK5, NEK7, NEK8, NELFB, NEMP1,
NEMP2, NEO1, NEURL1B, NEURL2, NEURL4, NF2, NFATC2IP, NFE2L1, NFE2L2, NFE2L3, NFKB2, NFKBIA, NFKBIB, NFKBIL1, NFKBIZ, NFU1, NFYC, NGRN, NHLRC3, NIBAN2, NIBAN3, NICN1, NIF3L1, NIFK, NIN,
NIP7, NIPA1, NIPA2, NIPAL1, NIPSNAP1, NISCH, NIT1, NKAPD1, NKIRAS1, NKIRAS2, NKTR, NLE1, NLGN1, NLRC5, NME1, NME2, NME6, NMNAT3, NMRAL1, NMRK1, NMT2, NNT, NOC2L, NOC4L, NOD1,
NOL11, NOL12, NOL3, NOL9, NOLC1, NOP10, NOP14, NOP53, NOP58, NOP9, NOSIP, NOX1, NPAT, NPC1, NPC2, NPHP1, NPHP4, NPLOC4, NPM1, NPR3, NPRL3, NR0B2, NR1H2, NR1H3, NR2C2AP,
NR2F2, NR4A1, NR4A2, NR6A1, NRBF2, NRF1, NRGN, NRM, NRP1, NRSN2, NSD2, NSDHL, NSL1, NSMCE1, NSMCE3, NSUN3, NSUN4, NSUN6, NTAN1, NTAQ1, NTN4, NTPCR, NTRK2, NUB1, NUBP2,
NUCKS1, NUDCD1, NUDCD3, NUDT16, NUDT18, NUDT2, NUDT5, NUDT8, NUFIP1, NUMA1, NUMBL, NUP107, NUP155, NUP160, NUP205, NUP214, NUP62, NUP93, NUP98, NUS1, NUTF2, NUTM1, NXF1, NXN, NXNL2,
OAZ1, OAZ2, OAZ3, OBI1, OBSCN-AS1, OCEL1, ODAD3, ODF2L, ODR4, OGFOD3, OGG1, OGT, OLA1, OMA1, OPA3, OPN1SW, ORAI1, ORC4, ORC6, ORMDL3, OS9, OSBP2, OSBPL10, OSBPL11, OSBPL2,
OSBPL8, OSBPL9, OSCP1, OSER1, OSGEP, OSGEPL1, OSGIN2, OTUB1, OTUB2, OTUD7A, OTULIN, OXA1L, P2RX4, P2RY2, P3H2, P4HA1, P4HB, PA2G4, PAAF1, PAAT, PABPC1, PABPC1L, PACC1, PACS2, PACSIN2,
PAF1, PAFAH1B1, PAFAH1B3, PAFAH2, PAK1, PAK1IP1, PAK2, PAK6, PALB2, PALD1, PALLD, PANK2, PAPOLG, PAQR4, PARG, PARK7, PARL, PARN, PARP12, PARP16, PARP2, PARP6, PARP9, PARS2, PARVB,
PATL1, PATL2, PAWR, PAX9, PAXX, PBRM1, PBX4, PC, PCBD2, PCBP1, PCBP2, PCCA, PCCB, PCGF1, PCGF6, PCID2, PCK1, PCLAF, PCNA, PCNP, PCNT, PCNX3, PCSK5, PCSK6, PCYOX1L,
PDAP1, PDCD6, PDCD7, PDE11A, PDE4C, PDE4D, PDE6D, PDE7A, PDE8A, PDE9A, PDF, PDIA4, PDK1, PDK2, PDK3, PDS5A, PDSS2, PDXDC1, PDXK, PDZD11, PDZD2, PEAK1, PEBP1, PEBP4, PECR,
PELP1, PER1, PER2, PERP, PET100, PET117, PEX1, PEX10, PEX12, PEX13, PEX19, PFAS, PFDN2, PFDN4, PFDN6, PFKFB4, PFKL, PFKM, PFN4, PGAM1, PGAM5, PGAP1, PGAP2, PGAP3, PGAP4,
PGK1, PGLS, PGM2, PGM3, PGS1, PHACTR4, PHAF1, PHAX, PHB1, PHB2, PHC2, PHF1, PHF13, PHF19, PHF20, PHF23, PHF3, PHF5A, PHF7, PHIP, PHKB, PHLDB1, PHLPP1, PHOSPHO2, PHRF1,
PHYHIP, PHYKPL, PI4K2A, PIAS1, PIAS4, PIBF1, PICALM, PICK1, PIDD1, PIEZO1, PIF1, PIGA, PIGB, PIGBOS1, PIGF, PIGG, PIGM, PIGO, PIGP, PIGT, PIGU, PIH1D2, PIK3C2B, PIK3C3, PIK3IP1,
PIK3R3, PIM1, PIM3, PIMREG, PIN1, PIN4, PIP4K2B, PIP4K2C, PIP5K1B, PIR, PISD, PITPNA, PITRM1, PJA1, PJVK, PKD1, PKIB, PKM, PKMYT1, PKNOX1, PKP2, PLA2G4B, PLA2G6, PLAGL2, PLAU,
PLAUR, PLBD1, PLCB2, PLCD1, PLCG1, PLCXD1, PLCXD2, PLD6, PLEC, PLEKHA6, PLEKHA7, PLEKHF1, PLEKHG2, PLEKHG4, PLEKHH3, PLEKHJ1, PLEKHM3, PLEKHO2, PLGRKT, PLK1, PLK3, PLK4, PLOD1, PLPBP, PLSCR1,
PLSCR3, PLSCR4, PLXNB1, PMEL, PMF1, PMM1, PMP22, PMPCA, PMPCB, PMS2, PNISR, PNKD, PNKP, PNO1, PNPLA3, PNPLA7, PNPLA8, PNPT1, POC1A, POC5, POFUT4, POGK, POGLUT1, POGLUT3, POLA1,
POLA2, POLD1, POLD2, POLD3, POLD4, POLDIP2, POLDIP3, POLE, POLE2, POLE3, POLG, POLG2, POLK, POLM, POLR1C, POLR1D, POLR1E, POLR1F, POLR1H, POLR2A, POLR2C, POLR2D, POLR2E, POLR2I, POLR2K,
POLR2M, POLR3K, POM121, POM121C, POMP, POMT1, POMT2, PON2, PORCN, POU2AF1, POU2AF3, POU2F1, POU2F3, POU3F1, POU6F2, PPAN, PPFIA1, PPFIA3, PPFIA4, PPFIBP2, PPHLN1, PPIB, PPIF, PPIG, PPIL3,
PPM1A, PPM1D, PPM1G, PPM1H, PPM1K, PPM1N, PPME1, PPP1CA, PPP1R12A, PPP1R12B, PPP1R13B, PPP1R14B, PPP1R15A, PPP1R21, PPP1R3E, PPP1R9B, PPP2CB, PPP2R1B, PPP2R5B, PPP2R5E, PPP3R1, PPP5C, PPP5D1P, PPP6R1, PPP6R3,
PPT1, PRCC, PRDM1, PRDM10, PRDM15, PRDM8, PRDX1, PRDX3, PRDX4, PRDX5, PRDX6, PRELID3A, PREPL, PRICKLE3, PRICKLE4, PRIM2, PRIMPOL, PRKAB1, PRKACA, PRKCI, PRKCQ, PRKCSH, PRKDC, PRKRA, PRKRIP1,
PRMT2IP, PRMT3, PRMT5, PRMT7, PRMT9, PROCR, PROSER1, PROSER3, PRPF31, PRPF4, PRPF40B, PRPF8, PRPSAP1, PRPSAP2, PRR12, PRR14, PRR14L, PRR4, PRR7, PRRC1, PRRC2A, PRRC2C, PRRG2, PRRT4, PRSS16,
PRUNE2, PRXL2B, PSAT1, PSMA2, PSMA3, PSMA5, PSMB10, PSMB4, PSMB5, PSMB9, PSMC1, PSMC2, PSMC3, PSMC3IP, PSMC4, PSMC5, PSMC6, PSMD1, PSMD11, PSMD12, PSMD13, PSMD14, PSMD2, PSMD3, PSMD5,
PSMD6, PSMD7, PSMD9, PSME1, PSME3, PSMG2, PSMG4, PSORS1C1, PSPC1, PSPH, PSTK, PTBP1, PTCD2, PTDSS1, PTDSS2, PTEN, PTER, PTGES3, PTGES3L, PTGFRN, PTK2B, PTK6, PTMS, PTP4A2, PTPA,
PTPDC1, PTPMT1, PTPN11, PTPN18, PTPN21, PTPN4, PTPRA, PTPRB, PTPRE, PTPRF, PTPRG, PTPRH, PTRH2, PTRHD1, PTS, PTTG1, PUF60, PUS10, PUSL1, PVR, PWWP2A, PWWP3A, PXMP2, PYCR2, PYROXD1,
QNG1, QRICH1, QTRT1, R3HCC1, R3HDM1, R3HDM2, RAB11A, RAB11B, RAB11FIP3, RAB14, RAB18, RAB1A, RAB27A, RAB29, RAB37, RAB3D, RAB3GAP1, RAB40C, RAB5A, RAB5B, RAB5C, RAB5IF, RAB6A, RAB8A, RABEPK,
RABGAP1, RABGAP1L, RABGEF1, RABL2B, RABL6, RAC1, RACGAP1, RAD23B, RAD50, RAD51, RAD51C, RAD51D, RAD9A, RAD9B, RADIL, RAE1, RAET1L, RAG1, RALA, RALB, RALBP1, RALGAPA2, RALGAPB, RALGDS, RAMAC,
RAN, RANBP1, RANBP10, RANBP17, RANBP2, RANBP3, RANBP6, RANBP9, RAPGEF3, RAPGEFL1, RARS1, RASD1, RASGEF1B, RASGRP1, RASL11A, RASSF4, RASSF6, RASSF7, RAVER2, RB1, RB1CC1, RBAK, RBAK-RBAKDN, RBBP5, RBBP6,
RBBP8, RBFA, RBFOX2, RBIS, RBM14, RBM15, RBM15B, RBM17, RBM18, RBM19, RBM22, RBM23, RBM26, RBM34, RBM39, RBM45, RBM47, RBM48, RBM4B, RBM6, RBM8A, RBPMS, RC3H2, RCCD1, RCHY1,
RCOR1, RCOR3, RDM1, RECQL, RELA, RELL1, REPIN1, REPS1, RER1, RERE, RESF1, RETREG3, RETSAT, REV1, REX1BD, REXO2, RFC1, RFC2, RFC5, RFWD3, RFX1, RFX2, RFXANK, RGL2, RGMB,
RGS3, RGS9, RGS9BP, RHBDD2, RHBDD3, RHCE, RHEB, RHEBL1, RHOA, RHOBTB2, RHOF, RHOG, RHOT1, RHPN2, RIBC1, RIBC2, RIMOC1, RIMS3, RING1, RIPK4, RITA1, RLF, RLIG1, RMDN1, RMDN3,
RMI2, RNASEH2A, RNASET2, RND1, RND2, RNF11, RNF111, RNF13, RNF138, RNF14, RNF141, RNF144B, RNF149, RNF168, RNF187, RNF20, RNF216, RNF220, RNF34, RNF39, RNF6, RNF8, RNFT1, RNGTT, RNMT,
RNPEP, RNPS1, ROBO3, ROCK2, ROPN1L, ROR1, RP2, RPAP1, RPAP2, RPAP3, RPF2, RPGR, RPGRIP1L, RPL10, RPL15, RPL17, RPL17-C18orf32, RPL18A, RPL23, RPL23A, RPL24, RPL26, RPL26L1, RPL27, RPL27A,
RPL28, RPL29, RPL3, RPL34, RPL35A, RPL36A, RPL36A-HNRNPH2, RPL36AL, RPL37, RPL37A, RPL38, RPL39L, RPL4, RPL6, RPL7A, RPL7L1, RPL8, RPLP1, RPLP2, RPN1, RPP14, RPP21, RPP38, RPP40, RPRD1A,
RPRD1B, RPS13, RPS14, RPS15, RPS15A, RPS16, RPS17, RPS18, RPS19, RPS20, RPS24, RPS27A, RPS29, RPS3, RPS3A, RPS4Y1, RPS6KA3, RPS6KA5, RPS6KB2, RPS7, RPS8, RPS9, RPTOR, RPUSD3, RRBP1,
RRM1, RRN3, RRP12, RRP15, RRP36, RRP7A, RSF1, RSL24D1, RSPH3, RSRC1, RSRC2, RSRP1, RSU1, RTF2, RTKN2, RTL8A, RTN2, RTN3, RTN4, RTRAF, RTTN, RUBCN, RUFY1, RUNDC1, RUNX1,
RUSC1, RUSC2, RUSF1, RUVBL1, RUVBL2, RWDD1, RWDD2A, RXRB, RYK, S100A16, S100A2, S100A6, SAAL1, SAC3D1, SACM1L, SAE1, SAFB, SAFB2, SAMD4B, SANBR, SAP130, SAP18, SAP30, SAR1A, SAR1B,
SARS2, SART1, SAV1, SAYSD1, SBF2, SCAF1, SCAF11, SCAI, SCAMP4, SCAMP5, SCAP, SCARB2, SCFD1, SCG5, SCLT1, SCN9A, SCNM1, SCOC, SCYL2, SDC1, SDCBP2, SDE2, SDF2, SDHA, SDHAF1,
SDHAF3, SDSL, SEC11A, SEC11C, SEC13, SEC14L1, SEC14L2, SEC22C, SEC23A, SEC23B, SEC23IP, SEC24A, SEC31A, SEC61A1, SEC61B, SEC63, SECISBP2L, SECTM1, SEL1L2, SELENOH, SELENOI, SELENOP, SELENOW, SEM1, SEMA3B,
SEMA3G, SEMA4B, SEMA4F, SEMA6A, SENP1, SENP2, SEPSECS, SEPTIN1, SEPTIN10, SEPTIN2, SEPTIN7, SEPTIN9, SERBP1, SERF2, SERHL2, SERINC1, SERINC4, SERINC5, SERP1, SERPINB1, SERPINB8, SERPINE1, SESN3, SETD1A, SETD5,
SETDB1, SETX, SF3A1, SF3A2, SF3A3, SF3B2, SF3B4, SF3B5, SFI1, SFMBT1, SFPQ, SFSWAP, SFXN4, SFXN5, SGF29, SGK3, SGMS1, SGMS2, SGO2, SGPP2, SGSM1, SGSM2, SGTB, SH2B1, SH2B3,
SH2D2A, SH2D3C, SH2D4A, SH2D5, SH2D6, SH2D7, SH3BGRL2, SH3BP5, SH3BP5L, SH3D19, SH3RF1, SH3TC1, SHARPIN, SHB, SHC4, SHH, SHKBP1, SHLD3, SHMT1, SHOC2, SHOX2, SHROOM1, SIK2, SIKE1, SIL1,
SIM2, SIN3A, SIPA1L1, SIRT1, SIRT2, SIRT3, SIRT6, SIVA1, SKA1, SKAP2, SKIC8, SKIDA1, SKP1, SLBP, SLC10A3, SLC11A2, SLC12A4, SLC12A9, SLC15A4, SLC16A10, SLC16A13, SLC16A3, SLC16A5, SLC17A5, SLC19A1,
SLC1A1, SLC1A5, SLC22A5, SLC23A1, SLC24A1, SLC25A12, SLC25A13, SLC25A14, SLC25A15, SLC25A20, SLC25A26, SLC25A29, SLC25A3, SLC25A32, SLC25A33, SLC25A42, SLC25A45, SLC25A53, SLC26A2, SLC26A6, SLC27A3, SLC27A4, SLC27A5, SLC29A2, SLC2A1,
SLC2A4, SLC2A8, SLC30A5, SLC30A6, SLC30A9, SLC31A1, SLC31A2, SLC33A1, SLC33A2, SLC35A1, SLC35A4, SLC35A5, SLC35B3, SLC35D3, SLC35D4, SLC35F2, SLC35F6, SLC35H1, SLC36A1, SLC36A4, SLC38A1, SLC38A10, SLC38A7, SLC39A10, SLC39A11,
SLC39A14, SLC39A3, SLC39A4, SLC39A5, SLC39A7, SLC39A8, SLC39A9, SLC3A1, SLC3A2, SLC43A2, SLC43A3, SLC4A11, SLC4A1AP, SLC4A2, SLC4A7, SLC50A1, SLC52A3, SLC60A1, SLC61A1, SLC67A1, SLC67A2, SLC68A1, SLC6A6, SLC71A3P, SLC7A6OS,
SLC7A7, SLC9A2, SLC9A8, SLC9B2, SLCO2A1, SLCO2B1, SLCO4A1, SLF1, SLF2, SLIRP, SLMAP, SLU7, SMAD2, SMAGP, SMARCA4, SMARCA5, SMARCAD1, SMARCAL1, SMARCB1, SMARCC2, SMARCD2, SMC1A, SMC1B, SMC2, SMC4,
SMG5, SMG7, SMG8, SMIM13, SMIM30, SMIM31, SMIM7, SMIM8, SMNDC1, SMPD1, SMPD3, SMPD4, SMPDL3B, SMS, SMTN, SMUG1, SMURF1, SMURF2, SMYD3, SNAP23, SNAPC1, SNAPIN, SNF8, SNIP1, SNRK,
SNRNP25, SNRNP27, SNRNP40, SNRPA, SNRPD1, SNRPD3, SNTB2, SNU13, SNX1, SNX10, SNX11, SNX18, SNX19, SNX2, SNX24, SNX29, SNX3, SNX30, SNX5, SNX8, SOCS4, SOCS7, SOD1, SOD2, SOD3,
SON, SORL1, SOWAHB, SOWAHC, SOX14, SOX6, SP110, SP140L, SP3, SP6, SP7, SP8, SPACA5, SPAG16, SPAG5, SPATA2L, SPATA7, SPATS2, SPATS2L, SPC24, SPC25, SPCS1, SPCS2, SPECC1, SPEF2,
SPEN, SPG7, SPICE1, SPIDR, SPIN1, SPIN2B, SPIN4, SPOUT1, SPPL3, SPR, SPRED2, SPRY4, SPRYD4, SPSB3, SPTAN1, SPTB, SPTBN4, SPTLC2, SPTLC3, SPTY2D1, SQLE, SQSTM1, SRBD1, SRCAP, SRCIN1,
SREK1, SREK1IP1, SRFBP1, SRGAP1, SRGAP3, SRP19, SRP54, SRP68, SRPK1, SRPRB, SRRM1, SRRM2, SRSF10, SRSF11, SRSF2, SRSF4, SRSF5, SRSF6, SRSF7, SRSF9, SSBP1, SSBP2, SSNA1, SSR1, SSR2,
SSR4, SSTR5, ST3GAL2, ST3GAL3, ST3GAL4, ST3GAL5, ST6GALNAC6, ST7, ST7L, STAM, STAM2, STARD10, STARD3, STARD3NL, STARD4, STARD5, STARD9, STAT1, STAT2, STAU1, STEAP2, STEAP4, STIL, STIM2, STK10,
STK11, STK4, STK40, STMP1, STN1, STOML1, STOML2, STON2, STOX1, STPG4, STRADA, STRAP, STRBP, STT3B, STX10, STX11, STX5, STXBP1, STYK1, STYX, STYXL1, SUB1, SUCLG1, SUDS3, SUGCT,
SUGP1, SUGP2, SUGT1, SULT1A1, SULT2B1, SUMF1, SUMF2, SUMO1, SUPT16H, SUPT20H, SUPT5H, SUPT6H, SUPT7L, SUPV3L1, SURF1, SURF2, SURF6, SUV39H1, SUV39H2, SUZ12, SVIL, SVOP, SWT1, SYCE2, SYF2,
SYK, SYMPK, SYN1, SYNE2, SYNGAP1, SYNGR4, SYPL1, SYT12, SYVN1, SZT2, TAB1, TAB2, TAB3, TACO1, TADA2B, TADA3, TAF10, TAF11, TAF12, TAF15, TAF1A, TAF1B, TAF1C, TAF1D, TAF2,
TAF3, TAF5L, TAF6, TAF8, TAF9B, TAFA2, TAMM41, TANC1, TAOK1, TAOK2, TAP1, TARS1, TARS2, TAS1R1, TASOR, TATDN2, TATDN3, TBC1D14, TBC1D15, TBC1D22B, TBC1D23, TBC1D30, TBC1D4, TBC1D8, TBC1D8B,
TBCB, TBCCD1, TBCD, TBCK, TBL1X, TBL2, TBL3, TBPL1, TBX3, TC2N, TCAF2C, TCAIM, TCEA1, TCEANC2, TCF12, TCF19, TCF25, TCF7, TCF7L1, TCFL5, TCIRG1, TCP11L1, TCTA, TCTN3, TDG,
TDRD3, TECPR1, TECPR2, TECR, TEDC1, TEDC2, TEF, TEFM, TELO2, TENT2, TENT4A, TERF2, TERF2IP, TERT, TESK2, TET2, TEX10, TEX14, TEX2, TEX264, TFAP2A, TFCP2, TFDP1, TFE3, TFG,
TFIP11, TFPT, TFRC, TGFBI, TGFBR1, TGFBR3, TGIF1, TGOLN2, TGS1, THAP11, THAP12, THAP2, THAP3, THAP4, THAP5, THAP6, THAP9, THBS3, THEM4, THG1L, THOC1, THOC3, THRAP3, THTPA, THUMPD1,
THUMPD2, THUMPD3, TIA1, TICAM1, TICAM2, TICRR, TIFA, TIGAR, TIGD1, TIGD2, TIMM10, TIMM10B, TIMM13, TIMM21, TIMM22, TIMM23, TIMM23B, TIMM29, TIMM44, TIMM50, TIMM8A, TIMP1, TINF2, TIPARP, TIPE1,
TIPIN, TJAP1, TK1, TK2, TKT, TLCD1, TLCD2, TLCD3B, TLCD4, TLCD4-RWDD3, TLE4, TLL2, TM2D2, TM4SF5, TM9SF1, TM9SF4, TMA16, TMA7, TMBIM6, TMC1, TMCC1, TMCC3, TMCO1, TMED1, TMED10,
TMED5, TMED7, TMED9, TMEM101, TMEM106C, TMEM107, TMEM11, TMEM116, TMEM120A, TMEM121, TMEM123, TMEM126B, TMEM127, TMEM131, TMEM138, TMEM143, TMEM145, TMEM14A, TMEM14B, TMEM150B, TMEM161B, TMEM164, TMEM165, TMEM167B, TMEM169,
TMEM170A, TMEM175, TMEM18, TMEM182, TMEM183A, TMEM185B, TMEM205, TMEM208, TMEM209, TMEM216, TMEM217, TMEM229B, TMEM232, TMEM238, TMEM248, TMEM250, TMEM258, TMEM259, TMEM260, TMEM268, TMEM35B, TMEM37, TMEM38A, TMEM39A, TMEM39B,
TMEM41A, TMEM44, TMEM50A, TMEM59, TMEM62, TMEM63A, TMEM68, TMEM69, TMEM79, TMEM80, TMEM87A, TMEM87B, TMEM94, TMOD3, TMPRSS4, TMTC3, TMUB1, TMUB2, TMX1, TNFAIP8, TNFRSF21, TNFSF9, TNIP2, TNK2, TNKS2,
TNNI3K, TNPO1, TNRC6C, TNS2, TOGARAM1, TOM1, TOMM22, TOMM34, TOMM40, TOMM70, TONSL, TOP1, TOP3B, TOP6BL, TOPBP1, TOR1A, TOR1AIP1, TOR1B, TP53, TP53BP2, TP53I3, TP53INP1, TP73, TPBG, TPCN1,
TPD52, TPD52L2, TPGS1, TPK1, TPM1, TPMT, TPP2, TPR, TPRA1, TPRG1, TPRG1L, TPRN, TPST2, TPX2, TRA2A, TRA2B, TRABD2A, TRAF2, TRAF3IP3, TRAF4, TRAF6, TRAK1, TRAP1, TRAPPC1, TRAPPC13,
TRAPPC2, TRAPPC2B, TRAPPC2L, TRAPPC3, TRAPPC4, TRDMT1, TREX1, TRIAP1, TRIB3, TRIM13, TRIM16, TRIM23, TRIM24, TRIM25, TRIM29, TRIM3, TRIM33, TRIM36, TRIM40, TRIM41, TRIM45, TRIM47, TRIM56, TRIM59, TRIM9,
TRIQK, TRIR, TRIT1, TRMO, TRMT10A, TRMT10C, TRMT112, TRMT1L, TRMT2A, TRMT44, TRMT6, TRNAU1AP, TROAP, TRPC4AP, TRPM7, TRUB1, TRUB2, TSC1, TSC22D1, TSC22D4, TSEN54, TSFM, TSG101, TSGA10, TSLIG2,
TSLIG3C, TSN, TSNAX, TSNAX-DISC1, TSNAXIP1, TSPAN1, TSPAN10, TSPAN17, TSPAN31, TSPAN9, TSPYL1, TSPYL2, TSR1, TSR2, TSSC4, TSSK6, TSTD1, TSTD2, TTBK2, TTC1, TTC14, TTC17, TTC19, TTC21A, TTC21B,
TTC22, TTC23, TTC27, TTC3, TTC31, TTC33, TTC38, TTC39A, TTC4, TTF1, TTI1, TTK, TTLL1, TTLL11, TTLL12, TTLL4, TTLL5, TUBA1B, TUBB, TUBE1, TUBG1, TUBG2, TUBGCP5, TUBGCP6, TUFM,
TULP3, TUSC2, TUT4, TVP23B, TWF2, TWNK, TWSG1, TXLNA, TXN2, TXNDC11, TXNDC15, TXNDC16, TXNDC17, TXNL1, TXNL4A, TXNL4B, TYW1B, TYW2, TYW5, U2SURP, UACA, UBA1, UBA2, UBAP1, UBAP2,
UBAP2L, UBB, UBE2A, UBE2B, UBE2E1, UBE2G1, UBE2G2, UBE2H, UBE2J2, UBE2L6, UBE2M, UBE2N, UBE2O, UBE2Q1, UBE2S, UBE2T, UBE2V1, UBE2V2, UBE2W, UBE2Z, UBE3B, UBE3C, UBE3D, UBE4A, UBE4B,
UBIAD1, UBL5, UBN2, UBP1, UBQLN2, UBR5, UBR7, UBTF, UBXN1, UBXN2B, UBXN4, UBXN7, UCHL3, UCP2, UFD1, UFM1, UGCG, UGDH, UHRF2, UIMC1, ULBP3, ULK3, ULK4, UNC13B, UNC13D,
UNC45A, UNC50, UNC93B1, UNG, UPF1, UPF3B, UPK3A, UQCC1, UQCC2, UQCC6, UQCRH, UQCRQ, URB2, URGCP, URM1, USE1, USP14, USP15, USP19, USP2, USP21, USP22, USP24, USP28, USP3,
USP30, USP31, USP32, USP34, USP37, USP38, USP39, USP4, USP42, USP45, USP48, USP49, USP5, USP9X, USPL1, UTP15, UTP18, UTP20, UTP25, UTP4, UTRN, UVSSA, UXS1, VAC14, VAMP1,
VAMP3, VAMP7, VAMP8, VAPA, VARS1, VARS2, VASP, VCF1, VCF2, VCL, VDAC2, VDAC3, VDR, VEGFA, VEPH1, VGLL3, VHL, VIL1, VILL, VIM, VIPAS39, VKORC1, VMA12, VMAC, VMP1,
VOPP1, VPS11, VPS13B, VPS26B, VPS26C, VPS29, VPS33A, VPS35, VPS35L, VPS37A, VPS41, VPS50, VPS51, VPS52, VPS53, VPS8, VPS9D1, VRK1, VRK3, VSIG10, VSTM5, VTA1, VWA8, VWDE, WASF1,
WASHC2A, WASHC4, WBP11, WDCP, WDFY1, WDFY2, WDHD1, WDPCP, WDR11, WDR18, WDR26, WDR31, WDR33, WDR35, WDR36, WDR37, WDR38, WDR4, WDR41, WDR43, WDR45, WDR45B, WDR46, WDR47, WDR48,
WDR5, WDR53, WDR54, WDR55, WDR6, WDR62, WDR7, WDR70, WDR73, WDR74, WDR75, WDR76, WDR81, WDR82, WDR83, WDR83OS, WDR89, WDR91, WDSUB1, WDTC1, WEE1, WHR1, WIPI1, WIPI2, WNK4,
WNT2B, WRAP53, WRAP73, WSCD1, WTAP, WWC2, WWP1, WWP2, XAB2, XIAP, XKRX, XPC, XPO7, XPOT, XRCC2, XRCC3, XRCC5, XRN1, XRRA1, XYLB, XYLT2, YAF2, YAP1, YARS2, YBEY,
YBX2, YBX3, YIPF2, YIPF3, YIPF5, YJU2B, YKT6, YLPM1, YOD1, YTHDC1, YTHDC2, YTHDF1, YTHDF3, YWHAB, YWHAE, YWHAH, YWHAQ, YWHAZ, YY1AP1, ZBED11, ZBED4, ZBED6, ZBED8, ZBED8L, ZBTB12,
ZBTB17, ZBTB3, ZBTB35, ZBTB4, ZBTB41, ZBTB48, ZBTB5, ZBTB8A, ZBTB8B, ZBTB9, ZC2HC1C, ZC3H10, ZC3H11A, ZC3H12A, ZC3H12C, ZC3H13, ZC3H3, ZC3H4, ZC3H6, ZCCHC17, ZCCHC24, ZCCHC7, ZCCHC8, ZCCHC9, ZCRB1,
ZCWPW2, ZDHHC12, ZDHHC14, ZDHHC18, ZDHHC20, ZDHHC3, ZDHHC4, ZDHHC7, ZER1, ZFAND2A, ZFAND4, ZFAND6, ZFC3H1, ZFHX2, ZFHX3, ZFP36, ZFP37, ZFP62, ZFP69, ZFP90, ZFP91, ZFP91-CNTF, ZFPL1, ZFR2, ZFYVE1,
ZFYVE19, ZFYVE21, ZFYVE28, ZKSCAN5, ZKSCAN8, ZMAT1, ZMAT2, ZMYM1, ZMYM2, ZMYND11, ZMYND19, ZNF101, ZNF106, ZNF12, ZNF121, ZNF133, ZNF136, ZNF138, ZNF146, ZNF148, ZNF174, ZNF182, ZNF184, ZNF19, ZNF200,
ZNF212, ZNF213, ZNF224, ZNF226, ZNF23, ZNF232, ZNF239, ZNF24, ZNF25, ZNF251, ZNF254, ZNF26, ZNF274, ZNF275, ZNF276, ZNF280C, ZNF280D, ZNF282, ZNF286A, ZNF287, ZNF292, ZNF3, ZNF30, ZNF317, ZNF324B,
ZNF337, ZNF346, ZNF354A, ZNF354B, ZNF367, ZNF37A, ZNF383, ZNF384, ZNF394, ZNF396, ZNF398, ZNF410, ZNF428, ZNF431, ZNF44, ZNF440, ZNF443, ZNF444, ZNF445, ZNF446, ZNF451, ZNF473, ZNF484, ZNF487, ZNF488,
ZNF490, ZNF501, ZNF502, ZNF507, ZNF510, ZNF519, ZNF524, ZNF526, ZNF546, ZNF552, ZNF555, ZNF557, ZNF561, ZNF565, ZNF57, ZNF574, ZNF585B, ZNF587B, ZNF589, ZNF593, ZNF594, ZNF611, ZNF614, ZNF615, ZNF620,
ZNF621, ZNF623, ZNF627, ZNF629, ZNF639, ZNF644, ZNF669, ZNF672, ZNF674, ZNF684, ZNF687, ZNF688, ZNF692, ZNF695, ZNF70, ZNF701, ZNF704, ZNF706, ZNF707, ZNF709, ZNF713, ZNF721, ZNF747, ZNF749, ZNF761,
ZNF766, ZNF77, ZNF770, ZNF771, ZNF775, ZNF776, ZNF778, ZNF780A, ZNF780B, ZNF782, ZNF784, ZNF785, ZNF787, ZNF789, ZNF805, ZNF821, ZNF823, ZNF827, ZNF830, ZNF837, ZNF839, ZNF843, ZNF846, ZNF860, ZNF862,
ZNFX1, ZNRD2, ZNRF1, ZNRF2, ZRANB3, ZRSR2, ZSCAN16, ZSCAN20, ZSCAN21, ZSCAN22, ZSCAN29, ZSCAN32, ZSWIM3, ZSWIM4, ZSWIM7, ZSWIM9, ZWILCH, ZWINT, ZZEF1
